Therapeutic Target Database, clinical trial target

Drugs by highest clinical status
Phase 3: AT-406 (inhibitor)
Phase 2: Birinapant (modulator)
Phase 1/2: Phenoxodiol (modulator)
Phase 1: HGS-1029 (antagonist); GDC-0152 (modulator); APG-1387 (antagonist)
Patented: PMID25980951-Compound-40 (antagonist); PMID25980951-Compound-29 (antagonist); PMID25980951-Compound-15 (antagonist); PMID25980951-Compound-31 (antagonist); PMID25980951-Compound-30 (antagonist); PMID25980951-Compound-14 (antagonist); PMID25980951-Compound-39 (antagonist); PMID25980951-Compound-33 (antagonist); PMID25980951-Compound-28 (antagonist); PMID25980951-Compound-10 (antagonist); PMID25980951-Compound-11 (antagonist); PMID25980951-Compound-32 (antagonist); PMID25980951-Compound-26 (antagonist); PMID25980951-Compound-13 (antagonist); PMID25980951-Compound-12 (antagonist); PMID25980951-Compound-45 (antagonist); PMID25980951-Compound-3 (antagonist); PMID25980951-Compound-4 (antagonist); PMID25980951-Compound-21 (antagonist); PMID25980951-Compound-42 (antagonist); PMID25980951-Compound-22 (antagonist); PMID25980951-Compound-37 (antagonist); PMID25980951-Compound-36 (antagonist); PMID25980951-Compound-20 (antagonist); PMID25980951-Compound-38 (antagonist); PMID25980951-Compound-5 (antagonist); PMID25980951-Compound-41 (antagonist); PMID25980951-Compound-19 (antagonist); PMID25980951-Compound-7 (antagonist); PMID25980951-Compound-6 (antagonist); PMID25980951-Compound-27 (antagonist); PMID25980951-Compound-43 (antagonist); PMID25980951-Compound-1 (antagonist); PMID25980951-Compound-44 (antagonist)

Function: Acts as a direct caspase inhibitor. Directly bind to the active site pocket of CASP3 and CASP7 and obstructs substrate entry. Inactivates CASP9 by keeping it in a monomeric, inactive state. Acts as an E3 ubiquitin-protein ligase regulating NF-kappa-B signaling and the target proteins for its E3 ubiquitin-protein ligase activity include: RIPK1, CASP3, CASP7, CASP8, CASP9, MAP3K2/MEKK2, DIABLO/SMAC, AIFM1, CCS and BIRC5/survivin. Ubiquitinion of CCS leads to enhancement of its chaperone activity toward its physiologic target, SOD1, rather than proteasomal degradation. Ubiquitinion of MAP3K2/MEKK2 and AIFM1 does not lead to proteasomal degradation. Plays a role in copper homeostasis by ubiquitinationg COMMD1 and promoting its proteasomal degradation. Can also function as E3 ubiquitin-protein ligase of the NEDD8 conjugation pathway, targeting effector caspases for neddylation and inactivation. Regulates the BMP signaling pathway and the SMAD and MAP3K7/TAK1 dependent pathways leading to NF-kappa-B and JNK activation. Acts as an important regulator of innate immune signaling via regulation of Nodlike receptors (NLRs). Protects cells from spontaneous formation of the ripoptosome, a large multi-protein complex that has the capability to kill cancer cells in a caspase-dependent and caspase-independent manner. Suppresses ripoptosome formation by ubiquitinating RIPK1 and CASP8. Acts as a positive regulator of Wnt signaling and ubiquitinates TLE1, TLE2, TLE3, TLE4 and AES. Ubiquitination of TLE3 results in inhibition of its interaction with TCF7L2/TCF4 thereby allowing efficient recruitment and binding of the transcriptional coactivator beta-catenin to TCF7L2/TCF4 that is required to initiate a Wnt-specific transcriptional program. Multi-functional protein which regulates not only caspases and apoptosis, but also modulates inflammatory signaling and immunity, copper homeostasis, mitogenic kinase signaling, cell proliferation, as well as cell invasion and metastasis.
EC number: EC 2.3.2.27
Class: Acyltransferase
Synonyms: hILP; hIAP3; hIAP-3; Xlinked IAP; X-linked IAP; RING-type E3 ubiquitin transferase XIAP; Inhibitor of apoptosis protein 3; ILP; IAPlike protein; IAP3; IAP-like protein; IAP-3; E3 ubiquitinprotein ligase XIAP; E3 ubiquitin-protein ligase XIAP; Baculoviral IAP repeatcontaining protein 4; Baculoviral IAP repeat-containing protein 4; BIRC4; API3
Gene: XIAP
Target: X-linked inhibitor of apoptosis protein (XIAP)
